Organism: Rattus norvegicus
Source: miEAA, MNDR mature

microRNAs (1):
rno-miR-29c-3p

microRNA set: Fastigial nucleus stimulation
